Gene class: FDA approved drug targets
Species: Homo sapiens
Database: Human Protein Atlas

Genes (854):
ABAT, ABCA1, ABCC1, ABCC2, ABCC8, ABCC9, ABL1, ACAT1, ACE, ACHE, ACLY, ACP3, ACTN1, ADA, ADH1A, ADH1B, ADH1C, ADORA1, ADORA2A, ADORA2B, ADORA3, ADRA1A, ADRA1B, ADRA1D, ADRA2A,
ADRA2B, ADRA2C, ADRB1, ADRB2, ADRB3, AGTR1, AHR, AKR1B1, AKR1C2, AKR1D1, ALAD, ALB, ALDH2, ALDH3B2, ALK, ALOX5, ALPG, AMY2A, ANGPT2, ANGPTL3, ANO1, ANXA1, ANXA2, ANXA3, ANXA4,
ANXA5, AOC3, APOC3, APP, AR, ATIC, ATP1A1, ATP2A1, ATP2A2, ATP2B1, ATP2B2, ATP2B3, ATP2B4, ATP2C1, ATP2C2, ATP4A, ATP4B, ATP6V1B2, ATP6V1C1, AVPR1A, AVPR1B, AVPR2, AXL, BCHE, BCL2,
BCR, BDKRB2, BGLAP, BHMT, BLVRB, BMPR1A, BMPR2, BRAF, BST1, BTK, C1S, C3, C4A, C4B, C5, C5AR1, CA1, CA12, CA13, CA14, CA2, CA3, CA4, CA5A, CA5B,
CA6, CA7, CA9, CACNA1A, CACNA1B, CACNA1C, CACNA1D, CACNA1E, CACNA1F, CACNA1G, CACNA1H, CACNA1I, CACNA1S, CACNA2D1, CACNA2D2, CACNA2D3, CACNA2D4, CACNB1, CACNB2, CACNB3, CACNB4, CACNG1, CACNG2, CACNG3, CACNG4,
CACNG5, CACNG6, CACNG7, CACNG8, CALCA, CALCB, CALCRL, CALM1, CALY, CAMLG, CARTPT, CASP3, CASR, CAT, CCDC51, CCKAR, CCKBR, CCND1, CCR4, CCR5, CD19, CD2, CD22, CD247, CD274,
CD33, CD3D, CD3E, CD3G, CD4, CD44, CD52, CD79B, CD80, CD86, CDA, CDK4, CDK6, CFTR, CHRM1, CHRM2, CHRM3, CHRM4, CHRM5, CHRNA10, CHRNA2, CHRNA3, CHRNA4, CHRNA5, CHRNA6,
CHRNA7, CHRNA9, CHRNB2, CHRNB3, CHRNB4, CKB, CKM, CKMT1A, CKMT1B, CKMT2, CLCN2, CNR1, CNR2, COL1A1, COL2A1, COL3A1, COMT, CPB2, CPS1, CPT1A, CPT2, CRBN, CRHR1, CSF1R, CSF2RA,
CSF2RB, CSF3R, CSNK1E, CTLA4, CXCR4, CYP11A1, CYP11B1, CYP11B2, CYP17A1, CYP19A1, CYP3A4, CYP51A1, CYSLTR1, CYSLTR2, DBH, DCK, DDC, DDR2, DGAT2, DHFR, DHODH, DIO3, DMD, DNMT1, DPEP1,
DPP4, DPYD, DRD1, DRD2, DRD3, DRD4, DRD5, ECHS1, EDNRA, EDNRB, EEF2, EGF, EGFR, EGLN1, EGLN2, EGLN3, ELANE, ELOVL4, EPAS1, EPCAM, EPHA2, EPOR, ERBB2, ERBB4, ESR1,
ESR2, ESRRG, ETFDH, EZH2, F10, F11, F12, F13A1, F13B, F2, F2R, F3, F5, F7, F8, F9, FABP7, FADS1, FADS2, FCER1A, FCER1G, FCGR1A, FCGR2A, FCGR2B, FCGR3A,
FCGR3B, FCGRT, FDPS, FFAR1, FFAR4, FGA, FGB, FGF1, FGF2, FGFR1, FGFR2, FGFR3, FGFR4, FGG, FKBP1A, FLT1, FLT3, FLT4, FN1, FNTA, FNTB, FOLH1, FOLR1, FPGS, FRK,
FSHR, FTH1, FTL, FXYD2, GAA, GABBR1, GABBR2, GABRA1, GABRA2, GABRA3, GABRA4, GABRA5, GABRA6, GABRB1, GABRB2, GABRB3, GABRD, GABRE, GABRG1, GABRG2, GABRG3, GABRP, GABRQ, GAMT, GANAB,
GANC, GAPDH, GART, GAST, GCGR, GGCX, GGPS1, GHR, GHRHR, GIP, GLP1R, GLP2R, GLRA1, GLRA2, GLRA3, GNRHR, GRIA1, GRIK1, GRIK2, GRIK3, GRIK4, GRIK5, GRIN1, GRIN2A, GRIN2B,
GRIN2C, GRIN2D, GRIN3A, GRIN3B, GRM5, GSR, GSS, GUCY1A1, GUCY1A2, GUCY1B1, GUCY2C, HADH, HAO1, HBA1, HBA2, HBB, HCAR2, HCAR3, HCRTR1, HCRTR2, HDAC1, HDAC10, HDAC11, HDAC2, HDAC3,
HDAC4, HDAC5, HDAC6, HDAC7, HDAC8, HDAC9, HMGCR, HMMR, HPD, HPRT1, HRH1, HRH2, HRH3, HRH4, HSD11B1, HSD17B10, HSD3B1, HSD3B2, HTR1A, HTR1B, HTR1D, HTR1E, HTR1F, HTR2A, HTR2B,
HTR2C, HTR3A, HTR3B, HTR3C, HTR3D, HTR3E, HTR4, HTR6, HTR7, ICAM1, IDE, IDH1, IDH2, IDH3A, IFNAR1, IFNAR2, IFNG, IFNGR1, IFNGR2, IGF1R, IGHG1, IGHG2, IGHG4, IKBKB, IL11RA,
IL12B, IL13, IL17A, IL17F, IL1B, IL1R1, IL23A, IL2RA, IL2RB, IL2RG, IL36R, IL3RA, IL4, IL4R, IL5, IL5RA, IL6, IL6R, IMPDH1, IMPDH2, INSR, ITGA2B, ITGA4, ITGAL, ITGAV,
ITGAX, ITGB1, ITGB3, ITGB7, JAK1, JAK2, JAK3, JUN, KCNA1, KCNA10, KCNA2, KCNA3, KCNA4, KCNA5, KCNA6, KCNA7, KCNB1, KCNB2, KCNC1, KCNC2, KCNC3, KCND1, KCND2, KCND3, KCNH2,
KCNH6, KCNH7, KCNJ1, KCNJ10, KCNJ11, KCNJ12, KCNJ14, KCNJ15, KCNJ2, KCNJ3, KCNJ4, KCNJ8, KCNK2, KCNK3, KCNK9, KCNMA1, KCNMB1, KCNMB2, KCNMB3, KCNMB4, KCNN1, KCNN2, KCNN3, KCNN4, KCNQ1,
KDR, KEAP1, KIT, KLK3, KLKB1, KRAS, KRT12, KRT2, LAG3, LCK, LDHA, LDHB, LEPR, LHCGR, LIPF, LPL, LTA, M6PR, MAOA, MAOB, MAP1A, MAP2, MAP2K1, MAP2K2, MAP3K1,
MAP4, MAPK1, MAPK11, MAPK3, MAPT, MB, MC1R, MC2R, MC4R, MDH2, MET, MGAM, MME, MMUT, MOCS2, MPL, MR1, MRC1, MS4A1, MS4A2, MST1R, MT-ND1, MTNR1A, MTNR1B, MTOR,
MTR, MTTP, MYH7, NDUFV3, NEU1, NFKB1, NFKB2, NISCH, NNMT, NNT, NOD2, NOS1, NOS2, NOS3, NPC1L1, NPR1, NPR2, NPY, NR1H4, NR1I2, NR3C1, NR3C2, NTRK1, NTRK2, NTRK3,
NTSR2, ODC1, OGDH, OPRD1, OPRK1, OPRM1, ORM1, ORM2, OXTR, P2RX4, P2RY12, PAH, PARP1, PARP2, PARP3, PCSK9, PDCD1, PDE10A, PDE1B, PDE3A, PDE3B, PDE4A, PDE4B, PDE4C, PDE4D,
PDE5A, PDGFRA, PDGFRB, PDK1, PDXK, PGA5, PGF, PGR, PIK3CA, PIK3CD, PIK3CG, PKLR, PLA2G10, PLA2G1B, PLA2G2A, PLAT, PLAUR, PLG, PLIN3, PMEL, PNLIP, PNP, POLA1, POLB, POLE,
POLE2, POLE3, POLE4, PPARA, PPARD, PPARG, PPIA, PPIF, PPP3R1, PPP3R2, PRDX5, PRG2, PRKAA1, PRKAA2, PRKAB1, PRKAB2, PRKAG1, PRKAG2, PRKAG3, PRKCA, PRKCB, PRKCD, PRKCE, PRKCG, PRKCI,
PRKCQ, PRKCZ, PRLR, PROC, PROCR, PROS1, PSMB1, PSMB10, PSMB2, PSMB5, PSMB8, PSMB9, PTAFR, PTGDR, PTGER1, PTGER2, PTGER3, PTGER4, PTGFR, PTGIR, PTGIS, PTGS1, PTGS2, PTH1R, PTH2R,
QPRT, RAF1, RAMP1, RAMP2, RAMP3, RARA, RARB, RARG, REN, RET, RFK, ROCK1, ROCK2, ROS1, RPE65, RPL3, RRM1, RRM2, RRM2B, RXRA, RXRB, RXRG, RYR1, RYR2, S1PR1,
S1PR3, S1PR5, SCN10A, SCN11A, SCN1A, SCN1B, SCN2A, SCN2B, SCN3A, SCN3B, SCN4A, SCN4B, SCN5A, SCN7A, SCN8A, SCN9A, SCNN1A, SCNN1B, SCNN1D, SCNN1G, SCTR, SDHA, SDHD, SELP, SERPINB2,
SERPINC1, SERPIND1, SERPINE1, SHBG, SI, SIGMAR1, SLAMF7, SLC10A1, SLC10A2, SLC12A1, SLC12A2, SLC12A3, SLC12A4, SLC12A5, SLC18A1, SLC18A2, SLC1A5, SLC22A11, SLC22A12, SLC22A6, SLC22A8, SLC25A4, SLC25A5, SLC25A6, SLC38A1,
SLC38A2, SLC38A3, SLC38A4, SLC52A2, SLC5A1, SLC5A2, SLC5A5, SLC6A1, SLC6A2, SLC6A3, SLC6A4, SLC6A8, SLC7A11, SLC7A3, SLC7A7, SLC8A1, SLC9A3, SMN1, SMN2, SMO, SNAP25, SOAT1, SOST, SQLE, SRC,
SRD5A1, SRD5A2, SSTR1, SSTR2, SSTR3, SSTR4, SSTR5, SV2A, SYK, SYT2, TAAR1, TACR1, TACSTD2, TEK, TFPI, TFR2, TFRC, TGFBR2, TH, THRA, THRB, TK2, TLR2, TLR4, TLR7,
TLR9, TNF, TNFRSF17, TNFRSF1A, TNFRSF8, TNFSF11, TNFSF13B, TNNC1, TOP1, TOP1MT, TOP2A, TOP2B, TPH1, TPH2, TPK1, TPMT, TPO, TRHR, TRPA1, TRPM7, TRPM8, TRPV1, TRPV3, TSHR, TSLP,
TSPO, TTR, TUBA1A, TUBA4A, TUBB, TUBB1, TUBB3, TUBB4B, TUBD1, TUBE1, TUBG1, TXNRD1, TYK2, TYMP, TYMS, TYR, UGCG, VAMP1, VAMP2, VDR, VEGFA, VEGFB, VKORC1, VKORC1L1, VWF,
XDH, XIAP, XPO1, YES1
